# HP_ABNORMAL_CIRCULATING_VLDL_C_CONCENTRATION

Organism: Homo sapiens
Source: MSigDB 2026.2.Hs, Human Phenotype Ontology

Abnormal circulating VLDL-C concentration. Any deviation from the normal concentration of very-low-density lipoprotein cholesterol in the blood circulation. []

Members (5):
UBR1, LPL, APOE, APOA5, LCAT

Exact source: HP:0031889
